Structure: gigantocellular reticular nucleus
Species: Mus musculus
Database: Alliance of Genome Resources curated wild-type expression
Identifier: EMAPA:35378
Parent terms: is a brainstem nucleus; part of medulla oblongata
Aspect: anatomical structure

Genes expressed here (23):
- Abca2 (ATP-binding cassette, sub-family A member 2): (TS28, immunohistochemistry) PMID:22860215
- Ahi1 (Abelson helper integration site 1): (TS27, immunohistochemistry) PMID:18785627; (TS28, immunohistochemistry) PMID:18785627
- Atrnl1 (attractin like 1): (TS28, RNA in situ) PMID:14531729
- Bsg (basigin): (TS28, RNA in situ) PMID:9572580
- Cited1 (Cbp/p300-interacting transactivator with Glu/Asp-rich carboxy-terminal domain 1): (TS27, RNA in situ) PMID:17047318; (TS28, RNA in situ) PMID:17047318
- Fstl1 (follistatin-like 1): (TS28, RNA in situ) PMID:19595790; (TS27, RNA in situ) PMID:19595790
- Gpr50 (G-protein-coupled receptor 50): (TS28, immunohistochemistry) PMID:22860215
- H2-M3 (histocompatibility 2, M region locus 3): (TS28, RNA in situ) PMID:26040564
- Hapln4 (hyaluronan and proteoglycan link protein 4): (TS28, immunohistochemistry) PMID:14550776
- Hspb8 (heat shock protein family B (small) member 8): (TS28, RNA in situ) PMID:22213583
- Kcnip2 (Kv channel-interacting protein 2): (TS28, RNA in situ) PMID:16112838
- Kcnip3 (Kv channel interacting protein 3, calsenilin): (TS28, RNA in situ) PMID:16112838
- Kirrel3 (kirre like nephrin family adhesion molecule 3): (TS27, RNA in situ) PMID:18022324
- Nos1 (nitric oxide synthase 1, neuronal): (TS27, immunohistochemistry) PMID:22262671
- Npc1 (NPC intracellular cholesterol transporter 1): (TS28, RNA in situ) PMID:10936208
- Ptprd (protein tyrosine phosphatase receptor type D): (TS27, RNA in situ) PMID:27026654
- Rtn4r (reticulon 4 receptor): (TS28, RNA in situ) PMID:14664809
- Rtn4rl1 (reticulon 4 receptor-like 1): (TS28, RNA in situ) PMID:14664809
- Rtn4rl2 (reticulon 4 receptor-like 2): (TS28, RNA in situ) PMID:14664809
- Scrt1 (scratch family zinc finger 1): (TS27, RNA in situ) PMID:16773660; (TS28, RNA in situ) PMID:16773660
- Scrt2 (scratch family zinc finger 2): (TS27, RNA in situ) PMID:16773660
- Slc29a4 (solute carrier family 29 (nucleoside transporters), member 4): (TS28, immunohistochemistry) PMID:17408864
- Tnk2 (tyrosine kinase, non-receptor, 2): (TS28, RNA in situ) PMID:16750431
